# BAF complex

Organism: Homo sapiens
Source: Harmonizome dataset CORUM Protein Complexes
Set type: protein complex
Association: protein-protein complex associations from curated complexes
Measurement: association by literature curation

Genes (11):
- ACTB (actin beta)
- ACTL6A (actin like 6A)
- ARID1A (AT-rich interaction domain 1A)
- SMARCA2 (SWI/SNF related BAF chromatin remodeling complex subunit ATPase 2)
- SMARCA4 (SWI/SNF related BAF chromatin remodeling complex subunit ATPase 4)
- SMARCB1 (SWI/SNF related BAF chromatin remodeling complex subunit B1)
- SMARCC1 (SWI/SNF related BAF chromatin remodeling complex subunit C1)
- SMARCC2 (SWI/SNF related BAF chromatin remodeling complex subunit C2)
- SMARCD1 (SWI/SNF related BAF chromatin remodeling complex subunit D1)
- SMARCD2 (SWI/SNF related BAF chromatin remodeling complex subunit D2)
- SMARCE1 (SWI/SNF related BAF chromatin remodeling complex subunit E1)

Link: http://mips.helmholtz-muenchen.de/genre/proj/corum/complexdetails.html?id=189
